# hypoparathyroidism

Organism: Rattus norvegicus
Source: Rat Genome Database disease ontology annotations
Evidence codes: ISO sequence orthology; ISS sequence or structural similarity

A parathyroid gland disease characterized by decreased function of parathyroid glands with underproduction of parathyroid hormone (PTH), leading to abnormally low ionized calcium levels in the blood.

Genes annotated directly (15):
- Abcc6 (ATP binding cassette subfamily C member 6): ISO from ClinVar PMID:10811882
- Aire (autoimmune regulator): ISO from ClinVar PMID:25741868
- Casr (calcium-sensing receptor): ISO from ClinVar PMID:10935495; ISO from CTD PMID:11701698
- Chd7 (chromodomain helicase DNA binding protein 7): ISO from ClinVar PMID:25741868
- Cyp27b1 (cytochrome P450, family 27, subfamily b, polypeptide 1): ISO from ClinVar PMID:22588163
- Dhdds (dehydrodolichyl diphosphate synthase subunit): ISO from ClinVar PMID:25741868
- Dnmt3a (DNA methyltransferase 3 alpha): ISO from ClinVar PMID:25741868
- Ercc6 (ERCC excision repair 6, chromatin remodeling factor): ISO from ClinVar PMID:25741868
- Fam111a (FAM111 trypsin like peptidase A): ISO from ClinVar
- Gata3 (GATA binding protein 3): ISO PMID:10935639; ISO from ClinVar PMID:11389161
- Gcm2 (glial cells missing transcription factor 2): ISS from MouseDO
- Kmt2d (lysine methyltransferase 2D): ISO from ClinVar
- Slc34a3 (solute carrier family 34 member 3): ISO from ClinVar PMID:16358214
- Tbce (tubulin folding cofactor E): ISO PMID:12389028
- Tbx1 (T-box transcription factor 1): ISO PMID:32110744

Further genes annotated to more specific terms (32):
Abca3, Aldh1a2, Arvcf, Chrd, Comt, Crkl, Dgcr2, Dgcr6, Dgcr8, Dicer1, Dock1, Dvl1, Ednra, Ess2, Fgf8, Foxn1, Hnf1a, Hoxa3, Kat6a, Mapk1, Ndst1, Plxnd1, Prickle1, Pth, Six1,
Tert, Tgfbr2, Tp53, Trappc10, Ufd1, Vegfa, Zfp366

Identifier: DOID:11199
Synonyms: idiopathic hypoparathyroidism
Parent terms: is a parathyroid gland disease
Child terms with annotated genes: hypoparathyroidism-retardation-dysmorphism syndrome (1); hypoparathyroidism-deafness-renal disease syndrome (1); autosomal dominant hypocalcemia 1 (1); familial isolated hypoparathyroidism (3); 22q11 Deletion Syndrome (32)
